Organism: Mus musculus
Source: Gene Ontology annotations
Aspect: biological process
Evidence codes: IMP mutant phenotype

Genes annotated directly (2):
- Rac1 (Rac family small GTPase 1): acts upstream of or within, IMP (occurs in olfactory lobe; results in movement of interneuron) PMID:17409253
- Arx (aristaless related homeobox): acts upstream of or within, IMP (occurs in olfactory lobe) PMID:15677725

GO term: embryonic olfactory bulb interneuron precursor migration
The directed movement of individual interneuron precursors during the embryonic development of the olfactory bulb.
Identifier: GO:0021831
Parent terms: is a substrate-independent telencephalic tangential interneuron migration; is a tangential migration from the subventricular zone to the olfactory bulb; part of olfactory bulb interneuron development
